# EMC complex

Organism: Dictyostelium discoideum
Source: Gene Ontology annotations
Aspect: cellular component
Evidence codes: IBA biological aspect of ancestor; IEA electronic annotation

A transmembrane protein complex located in the endoplasmic reticulum (ER) involved in the insertion of newly synthesized proteins in the membrane of the ER. In S. cerevisiae, it has six members: EMC1, EMC2, AIM27, EMC4, KRE27, and EMC6.

Genes annotated directly (3):
- tmem93 (DUF786 family protein): part of, IEA; IBA
- DDB_G0276243 (hypothetical protein): part of, IEA; IBA
- DDB_G0268048 (UPF0172 protein): part of, IEA; IBA

Genes annotated directly: part of, IBA (5):
- DDB_G0277149 (hypothetical protein)
- DDB_G0282229 (hypothetical protein)
- DDB_G0295773 (DUF1077 family protein)
- mmgt (TMEM32 family protein)
- tmem111 (DUF850 family protein)

Identifier: GO:0072546
Parent terms: is a membrane protein complex; is a endoplasmic reticulum protein-containing complex; part of endoplasmic reticulum membrane
